sepiapterin reductase deficiency
Homo sapiens, Rat Genome Database disease ontology annotations

A dystonia characterized by sustained muscle contractions with diurnal fluctuations, axial hypotonia, oculogyric crises, delays in motor and cognitive development and severe dopamine and serotonin deficiencies that has material basis in mutation in the SPR gene on chromosome 2p resulting in sepiapterin reductase deficiency.

Identifier: DOID:0111168
Synonyms: dopa-responsive dystonia due to sepiapterin reductase deficiency; DRD due to SRD; SPR deficiency; SRD
Parent terms: is a autosomal dominant disease; is a autosomal recessive disease; is a dystonia; is a inherited metabolic disorder; is a Psychomotor Disorders
Evidence codes: EXP inferred from experiment; IAGP association of genotype and phenotype

Genes annotated directly (1):
- SPR (sepiapterin reductase): EXP from CTD PMID:25526675; IAGP from ClinVar; IAGP from OMIM; 7 more
